# juvenile hormone biosynthetic process (GO:0006718)

Organism: Drosophila melanogaster
Source: FlyEnrichr library GO Biological Process GeneRIF Predicted zscore
Set type: genes predicted for the term from their co-expression with genes already linked to it

Genes (23):
E(bx) pzg asp chm Sas-4 Ino80 Acf Set8 Mi-2 CtBP Top2 Cenp-C Cap-D2 Nup153 ADD1 nito Polr2A chif jumu Rok CTCF hang dx
